nephrotic syndrome type 15
Drosophila melanogaster, Alliance of Genome Resources disease annotations

A familial nephrotic syndrome that has material basis in homozygous or compound heterozygous mutation in the MAGI2 gene on chromosome 7q21.

Identifier: DOID:0080271
Synonyms: MAGI2-RELATED CONDITION; nephrotic syndrome 15; NPHS15
Parent terms: is a autosomal recessive disease; is a familial nephrotic syndrome
Evidence codes: IEA electronic annotation

Associated genes (1):
- Magi (magi): implicated via orthology, IEA based on MAGI2 (Hsa)
